GO0030879 mammary gland development
Homo sapiens, miEAA, miRWalk GO mature

microRNAs (72):
- hsa-miR-320a-3p
- hsa-miR-21-5p
- hsa-miR-125b-5p
- hsa-miR-10a-5p
- hsa-miR-146a-5p
- hsa-miR-193b-3p
- hsa-miR-7-5p
- hsa-miR-215-5p
- hsa-miR-34a-5p
- hsa-miR-34b-5p
- hsa-miR-126-3p
- hsa-miR-195-5p
- hsa-miR-340-5p
- hsa-miR-124-3p
- hsa-miR-1-3p
- hsa-miR-26b-5p
- hsa-miR-217-5p
- hsa-miR-192-5p
- hsa-miR-122-5p
- hsa-miR-15b-5p
- hsa-miR-103a-3p
- hsa-miR-559
- hsa-miR-125a-5p
- hsa-miR-375-3p
- hsa-let-7b-5p
- hsa-miR-101-3p
- hsa-miR-494-3p
- hsa-miR-326
- hsa-miR-17-5p
- hsa-miR-148a-3p
- hsa-let-7a-5p
- hsa-miR-22-3p
- hsa-miR-18a-5p
- hsa-miR-19a-3p
- hsa-miR-484
- hsa-miR-199b-5p
- hsa-miR-31-5p
- hsa-miR-33a-5p
- hsa-miR-223-3p
- hsa-miR-25-3p
- hsa-miR-27a-3p
- hsa-let-7e-5p
- hsa-miR-18a-3p
- hsa-miR-155-5p
- hsa-miR-145-5p
- hsa-miR-132-3p
- hsa-miR-331-3p
- hsa-miR-29a-3p
- hsa-miR-16-5p
- hsa-miR-548d-3p
- hsa-miR-1245a
- hsa-miR-34b-3p
- hsa-miR-374b-5p
- hsa-miR-15a-5p
- hsa-miR-34c-5p
- hsa-miR-96-5p
- hsa-miR-98-5p
- hsa-miR-10b-5p
- hsa-miR-1226-3p
- hsa-miR-199a-5p
- hsa-miR-205-5p
- hsa-miR-335-5p
- hsa-miR-20a-5p
- hsa-miR-222-3p
- hsa-miR-221-3p
- hsa-miR-181a-5p
- hsa-miR-181c-5p
- hsa-miR-24-3p
- hsa-miR-152-3p
- hsa-miR-128-3p
- hsa-miR-32-5p
- hsa-miR-19b-3p
